# increased guanosine-diphosphatase activity

Organism: Schizosaccharomyces pombe
Source: PomBase single-locus phenotype annotations

A molecular function phenotype in which the observed rate of guanosine-diphosphatase activity is increased.

Genes whose perturbation gives this phenotype (1):
- gda1 (guanosine diphosphatase): gda1+ (wild_type, Overexpression, Enzyme assay data) PMID:14612233

Identifier: FYPO:0001478
Synonyms: increased GDPase activity
Parent terms: is a increased catalytic activity; is a abnormal guanosine-diphosphatase activity
